recurrent infections
Homo sapiens, Harmonizome dataset GWASdb SNP-Phenotype Associations

Increased susceptibility to microbial infections, as manifested by recurrent episodes of infection. (Human Phenotype Ontology, HP_0002719)

Link: http://jjwanglab.org/gwasdb/gwasdb2/gwasdb2/go_trait/HP:0002719
Set type: phenotype
Association: gene-phenotype associations by manual GWAS curation
Measurement: genetic association by data aggregation from genome-wide association and other genetic association studies

Genes (179):
TOMM40, TLR1, PRNP, ABCA7, CRHR1, SNCA, FAM114A1, TLR10, MS4A6A, TLR6, C2CD2, CSMD1, ZFPM2, CLU, NPAS3, PPP1R12B, CD2AP, FCGR2A, SLC2A13, SLC14A2, RBFOX1, DYNC2H1, CHN2, IL2RB, ANK3,
CCDC62, STXBP5, DCUN1D5, CDH13, DSCAM, ZBTB38, PARD3B, NAA60, DUSP14, CSMD2, ZNF229, VWA8, MYO1D, CHN1, MFHAS1, CPEB4, SERPINA1, SPON1, AHCYL2, CR1, FHIT, PCSK6, CD226, PDE6C, GFOD1,
AKNAD1, ACBD6, DNAH11, EPHX1, MORC1, ST6GALNAC3, MYO5A, SLC12A9, SHISA6, LRRC4C, OCA2, BCL2L11, FRA10AC1, MBTPS2, BMAL2, PTPRD, ANKMY2, UGT2B7, XYLT1, NCKAP5, UBXN11, CTNNA2, ANO2, HTT, SAMD4A,
UBASH3B, GRIK2, KCNAB1, GABRB1, PLS1, DAGLA, DZANK1, RBL2, ANO4, SGIP1, COL23A1, COL12A1, SDK1, CPQ, AKR1C3, ARAP2, NACC2, UBA6, ERBB4, KLF12, ARHGAP26, NCK2, GAS7, NXPH2, LEKR1,
IL40, MCHR2, REPS2, VSTM2A, SGMS1, SRPK1, SOX6, TMEM51, ZNF318, C17orf78, LARP6, GRK5, CHST11, LY86-AS1, LHFPL5, RBMS3, IGSF21, PLCXD3, IL18R1, SLC9A4, WIPF3, ADAMTS12, ZNF415, MAGI1, ULK4,
ITPKB, NOC3L, GABBR2, LRP1B, SEC13, SCHIP1, DNAJC24, GEMIN7, SCD5, TAF5L, BACH2, SLC6A13, MRRF, PALM2AKAP2, RBM11, SLIT3, HIP1, CAMK2D, PROM1, SQOR, GALNT13, DNAH8, BMAL1, ADA2, TESPA1,
SCAI, NRXN3, CCDC148, LHFPL6, MAPK4, ANO3, IPCEF1, IL1RAP, SLIT1, CACNA1E, KIF20B, SCGB1D2, CORIN, KLHL7, MVK, RUBCN, BANK1, ITFG1, PANK1, ELP1, SETBP1, ADAM22, GP6, ROPN1, BCAT1,
LRP2, RANBP3L, ERP44, ARHGEF37
